Organism: Homo sapiens
Source: miEAA, miRPathDB GO Biological process mature

microRNAs (12):
- hsa-miR-100-5p
- hsa-miR-101-3p
- hsa-miR-125a-5p
- hsa-miR-126-3p
- hsa-miR-143-3p
- hsa-miR-146a-5p
- hsa-miR-199a-5p
- hsa-miR-206
- hsa-miR-21-5p
- hsa-miR-224-5p
- hsa-miR-23a-3p
- hsa-miR-708-5p

microRNA set: positive regulation of reactive oxygen species biosynthetic process
